Organism: Homo sapiens
Source: ChEA3, GTEx co-expression library
Content: the 300 genes whose expression follows the factor's most closely across GTEx samples

Co-expressed genes (300):
DLX3 FOXN1 KRT80 XKRX TMPRSS13 BPIFC TINCR SDR9C7 DNASE1L2 GJB3 ACER1 NKPD1 CTNNBIP1 LY6G6C SBSN PKP1 ADGRF4 DMKN ABCA12 SACK1G RDH12 NIPAL4 TUFT1 GSDMA ALOXE3
SERPINB5 LYPD5 DLX4 IL38 NECTIN4 BNIPL WFDC5 ALOX12B GAN POF1B CYP4F22 KRTDAP ZNF750 TGM5 LIPM DEGS2 HS3ST6 KLC3 SLC39A2 HOXC13-AS PLA2G2F EFNA3 CERS3 EPHX3 JUP
DAPL1 RNF39 PSAPL1 BLMH SACK1C SERPINA12 KCNK7 IFFO2 PKP3 EDDM13 KLK5 HOPX THEM5 KLK7 GJB4 HR LINC02247 RNF227 PLA2G4F TFAP2A HOXC13 IL20RB RAPGEFL1 PERP ADGRF2P
PARD6G IL36RN LGALS7 TRIM29 SDC1 TMEM45A GJB5 PPP1R13L CAMSAP3 ARHGEF5 TLCD3A CDSN LINC02560 UNC93A ETV3 POU2F3 CARD14 KPLCE ASPRV1 COL17A1 CALML5 IL20RA SPTLC3 SDR42E1 TET3
LORICRIN ANKRD35 CWH43 KPRP FAM110A DSC3 LGALSL RDH13 SPPL3 LINC00640 SERPINB7 IL36B CASP14 AADACL2 GATA3 PGLYRP3 CLDN1 CAPNS2 EPHB3 DSP CPA4 EFNA4 IRF6 DLX5 GLTP
DSG1 KRT73 IL17RE IL36R IL37 SLC46A2 LIPK BICD2 ATP6V1C2 FGF22 ALDH3B2 CASZ1 EXPH5 RARG DSC1 DEGS1 TP63 FLG2 AHNAK2 TMEM86A LCE2B CCDC120 LAD1 GPR87 KRT10
LCE1C RPS6KB2 REEP4 KLF4 SGPL1 PGLYRP4 STK24 SULT2B1 PLA2G4E OVOL1-AS1 SDR16C5 PHLDB3 SACK1B TFAP2C INAVA LYPD6B KRT1 ELOVL4 TNS4 LCE1B ZBTB7B LYPD3 EVPL PLEKHN1 ABHD12B
IGFL3 NIPAL1 MYCL LCE1A MLIP-IT1 TMEM79 SLURP1 IL18 SPTSSB KRT77 KRT23 ACAD9 NCCRP1 PSORS1C2 CLTB CLEC2A RORA LAMB4 FLG TMEM254 RAB38 LCE6A SLC61A1 MLANA CBLC
ACVR2A LCE2C TRIM35 HNRNPA1P33 VANGL2 GPRIN2 OVOL1 GGT6 SERPINB8 CDC42BPG KLF5 GRHL1 TYR C3orf52 ARHGEF19 TRPM1 ELOVL1 IDE GRHL2 STARD5 NECTIN1 TREX2 CDHR1 UGT3A2 SLC10A6
NLRP10 SERPINB12 ESRP1 KLK11 LCE5A CARD18 PNPLA1 C6orf15 VAV3 IPPK TOP6BL CHMP4C C19orf33 ACVR1B CD207 LRIT2 IGFL2 LCE1F KLRF2 LCE2D COL7A1 PNLIPRP3 KLF3 MPZL3 WNT7B
CENPP KRT14 ELL3 GAL3ST4 C15orf62 CD1A SPINT1 SACK1H TRPV3 KLK8 SEMA3F PLA2G4E-AS1 PLA2G3 SACK1F XCR1 SYT8 IRX4 OVCH2 C6orf132 LINC00504 RHOV LCE4A C2CD4D LCE2A RCC2
WFDC21P RAB40C ADAM15 ARHGEF35 ZNF385A ZNF57 TPRG1 SH3GL1 HELT METRNL RAB25 RNF225 WNT3 SLC35F2 SCEL MT4 IGSF3 RALBP1 LINC01805 OR5P2 LINC01527 EGFR IRX3 ZNF440 LINC00681

Transcription factor: SP6 (Sp6 transcription factor)
